Relations of Homo sapiens RASL11B in curated interaction databases, through Pathway Commons

RASL11B interacts with APP (BioGRID) [PMID 21832049]; BAG3 (BioGRID) [PMID 23824909]; BPIFA1 (BioGRID) [PMID 33961781]; BPIFB1 (BioGRID) [PMID 33961781]; EWSR1 (IntAct/BioGRID/HPRD) [PMID 16189514]; GEMIN6 (IntAct/BioGRID) [PMID 32296183]; HMGCS1 (BioGRID) [PMID 19953087]; LNX1 (BioGRID) [PMID 22087225]; LRRK2 (BioGRID) [PMID 29513927]; LTF (BioGRID) [PMID 33961781]; MAGI1 (IntAct/BioGRID) [PMID 32296183]; MFHAS1 (BioGRID) [PMID 29513927]; MUC5AC (BioGRID) [PMID 33961781]; NEDD4 (BioGRID) [PMID 19953087]; NEDD4L (BioGRID) [PMID 19953087]; PPM1A (BioGRID) [PMID 33961781]; PPM1B (BioGRID) [PMID 33961781]; RAP1GDS1 (BioGRID) [PMID 33961781]; SCGB2A1 (BioGRID) [PMID 33961781]; XRCC1 (BioGRID) [PMID 33961781].